MP:0003638 abnormal response/metabolism to endogenous compounds
Mus musculus, Enrichr library MGI Mammalian Phenotype 2017

Set type: genes associated with a phenotype

Genes (77):
Thra, Gper1, Nt5e, Cpa3, HLA-DQB1, Kiss1r, Adam8, Grpr, Agtr1a, Lrrk2, Ptgs2, Lepr, Gnas, Ctsa, Pgr, Pld2, Htr2c, Cdkn1b, Pdyn, Ncor1, Mmp9, Esr1, Hspa1b, Rb1, Cacna1a,
Agtr2, Il1r1, Ramp2, Ace, Nos3, Sct, Pdc, Adora1, Xirp2, Drd1, Apex1, Ern1, Lrp2, Foxq1, Chm, Ptger3, Camkk2, Cyp11b1, Pros1, Dio1, Tcf7l2, Pbx1, Fabp7, Parp1, Ptgs1,
Pah, Tnfrsf19, REG1A, Itgb6, Pomc, Hrh1, Nr1i3, Prcp, HLA-E, Adora3, Tnfrsf1a, Thrb, Ttn, Kit, Epha1, H6pd, Nmur1, P2ry2, Pacs2, Kat6a, Gnai2, Col3a1, Pyy, Ncoa1, Ghsr,
S100a10, Pla2g4a
